PMC9712627-supp Gr.276409.121 Supplemental Table S8.xlsx-Microglia Gene sets-UP IN MICROGLIA TAM
Homo sapiens, Enrichr library Rummagene signatures

Study: PMC9712627
Set type: gene sets mined from supplementary tables of open-access papers
Resource: https://rummagene.com/

Labelled up (64):
ACY3 ADGRG1 ADRB2 ARHGAP12 BHLHE41 CCL18 CCL2 CCL3 CCL3L1 CCL3L3 CCL4 CCL4L1 CCL4L2 CD83 CH25H CKB CLEC9A CX3CR1 DDIT3 DDX3Y DHRS9 DOCK8 EGR1 EGR2 EGR3
FGD2 FOS GAL3ST4 GLDN HK2 HNRNPH1 IFNGR1 IL6ST IPCEF1 ITGAX JUN KLF2 KLF6 LPL LYVE1 P2RY12 PDK4 PLA2G7 PLVAP RBM6 RGS1 RHOB RIN2 RPS4X RTTN
SELPLG SEMA6D SFMBT2 SHTN1 SLC1A3 SLC44A2 SOCS6 SORL1 SPP1 SPRY1 SRGAP2 SYNDIG1 TSC22D2 TSC22D3
